PVD(WBbt:0006831)
Caenorhabditis elegans, WormEnrichr library Anatomic Associations WormBase 2018

Set type: genes associated with an anatomical structure

Genes (68):
- egl-43 (Zinc finger protein egl-43)
- mec-19 (uncharacterized protein)
- erm-1 (Moesin/ezrin/radixin homolog 1)
- nlp-11 (Neuropeptide-like peptide 11)
- osm-9 (Ion transport domain-containing protein)
- hpo-30 (Clc-like protein)
- flp-4 (FMRF-Like Peptide)
- dcr-1 (Death-promoting deoxyribonuclease)
- egl-46 (Transcription factor egl-46)
- dop-3 (Dopamine receptor 3)
- tiam-1 (DH domain-containing protein)
- unc-7 (Innexin;Innexin unc-7)
- rsp-6 (putative splicing factor, arginine/serine-rich 6)
- bicd-1 (Protein bicaudal D homolog)
- F49H12.4 (uncharacterized protein)
- frm-4 (FERM domain-containing protein)
- rbm-39 (RRM domain-containing protein)
- mec-9 (Kunitz/Bovine pancreatic trypsin inhibitor domain protein)
- unc-32 (V-type proton ATPase 116 kDa subunit a 1)
- oig-8 (Ig-like domain-containing protein)
- exoc-8 (Exocyst component Exo84 C-terminal domain-containing protein;PH domain-containing protein)
- cgh-1 (ATP-dependent RNA helicase cgh-1)
- lgc-53 (Neur_chan_memb domain-containing protein)
- hsp-4 (Endoplasmic reticulum chaperone BiP homolog;Heat shock 70 kDa protein D)
- flp-22 (SPSAKWMRF-amide 3)
- unc-62 (Homeobox protein unc-62)
- nlg-1 (Carboxylesterase type B domain-containing protein;Neuroligin-1)
- lgc-12 (Ligand-Gated ion Channel)
- exl-1 (Chloride intracellular channel exl-1)
- degt-1 (Acid-sensing ion channel 1)
- dsc-1 (Homeobox protein dsc-1)
- mbl-1 (Muscleblind-like protein)
- coq-8 (Atypical kinase coq-8, mitochondrial)
- dma-1 (LRRCT domain-containing protein)
- tyra-2 (Tyramine receptor tyra-2)
- ser-2 (G-protein coupled receptors family 1 profile domain-containing protein;Tyramine receptor Ser-2)
- egl-3 (Neuroendocrine convertase 2)
- top-1 (DNA topoisomerase 1)
- mec-7 (Tubulin beta-1 chain)
- mtr-4 (mRNA transport homolog 4)
- pkc-1 (Protein kinase C;Protein kinase C-like 1B)
- dop-1 (Dopamine receptor 1)
- npr-2 (G-protein coupled receptors family 1 profile domain-containing protein)
- paqr-1 (Adiponectin receptor protein 1;Progestin and adipoQ receptor-like protein 1)
- cpb-3 (Cytoplasmic polyadenylation element-binding protein 3)
- goa-1 (Guanine nucleotide-binding protein G(o) subunit alpha)
- casy-1 (Calsyntenin C-terminal domain-containing protein;Secreted calsyntenin-1)
- atg-18 (Autophagy-related protein 18)
- rsp-3 (putative splicing factor, arginine/serine-rich 3)
- larp-5 (HTH La-type RNA-binding domain-containing protein)
- rab-10 (Ras-related protein Rab-10)
- inx-12 (Innexin-12)
- fmi-1 (Cadherin EGF LAG seven-pass G-type receptor fmi-1)
- mec-6 (Mechanosensory abnormality protein 6)
- srab-12 (Serpentine Receptor, class AB (class A-like))
- eat-4 (Major facilitator superfamily (MFS) profile domain-containing protein;putative vesicular glutamate transporter eat-4)
- nhr-111 (Nuclear hormone receptor family member nhr-111)
- mir-124 (ncRNA)
- set-2 (Histone-lysine N-methyltransferase set-2)
- trpa-1 (Ion transport domain-containing protein;Transient receptor potential cation channel subfamily A member 1 homolog)
- mec-3 (Mechanosensory protein 3)
- mec-10 (Degenerin mec-10)
- ddx-17 (RNA helicase)
- max-2 (Serine/threonine-protein kinase max-2;non-specific serine/threonine protein kinase)
- deg-3 (Acetylcholine receptor subunit alpha-type deg-3)
- frm-8 (FERM and PDZ domain-containing protein 4)
- sup-26 (RRM domain-containing protein)
- kpc-1 (Furin-like protease kpc-1)
